Organism: Bos taurus
Source: Gene Ontology annotations
Aspect: molecular function
Evidence codes: IEA electronic annotation; ISS sequence or structural similarity

Genes annotated directly (4):
- SETDB1: enables, IEA
- SETDB2: enables, IEA
- SUV39H1: enables, IEA; ISS
- SUV39H2: enables, ISS; IEA

GO term: histone H3K9me2 methyltransferase activity
Catalysis of the reaction: N6,N6-dimethyl-L-lysyl9-[histone H3] + S-adenosyl-L-methionine = H+ + N6,N6,N6-trimethyl-L-lysyl9-[histone H3] + S-adenosyl-L-homocysteine. This reaction is the addition of a single methyl group to the dimethylated lysine residue at position 9 of histone H3, producing histone H3K9me3.
Identifier: GO:0140947
Synonyms: histone dimethyl-lysine(H3K9) N-methyltransferase activity (H3-K9 specific); histone H3K9me2 methylase activity
Parent terms: is a histone H3K9 methyltransferase activity
